Organism: Homo sapiens
Source: Gene Ontology annotations
Aspect: biological process
Evidence codes: IBA biological aspect of ancestor; IEA electronic annotation

Genes annotated directly (1):
- HPRT1 (hypoxanthine phosphoribosyltransferase 1): involved in, IBA; IEA

Genes annotated directly: involved in, IEA (4):
AMPD1, AMPD2, APRT, AMPD3

GO term: IMP salvage
Any process which produces inosine monophosphate from derivatives of it, without de novo synthesis.
Identifier: GO:0032264
Parent terms: is a IMP biosynthetic process; is a purine ribonucleotide salvage
